Organism: Homo sapiens
Source: Harmonizome dataset GO Biological Process Annotations 2025
Set type: biological process
Association: gene-biological process associations from curated gene annotations
Measurement: association by literature curation

Genes (27):
CYP11A1 CYP3A4 RBP1 CYP27B1 CYP2R1 LGMN RLBP1 CYP1A1 GC VKORC1 RIMBP2 NPC1L1 LRAT UBIAD1 GGCX RPE65 AIFM2 CYP24A1 CYP4F12 ALDH1A2 TTPA NQO1 PIAS4 CBR1 LRP2
CYP4F2 VKORC1L1

Gene set: fat-soluble vitamin metabolic process
The chemical reactions and pathways involving of any of a diverse group of vitamins that are soluble in organic solvents and relatively insoluble in water. (Gene Ontology, GO_0006775)
Link: http://amigo.geneontology.org/amigo/term/GO:0006775
